# B-lymphoblastic leukemia/lymphoma with t(12;21)(p13.2;q22.1)

Organism: Homo sapiens
Source: Orphanet rare diseases and associated genes

Associated genes (1):
- ETV6 (ETS variant transcription factor 6): part of a fusion gene, PMID:23491079

Identifier: ORPHA:585929
Parent terms: is a B-lymphoblastic leukemia/lymphoma with recurrent genetic abnormality
